Organism: Caenorhabditis elegans
Source: WormCat

Genes (31):
- fce-2 (CAAX prenyl protease 2)
- T22F3.2 (USP domain-containing protein;Ubiquitin carboxyl-terminal hydrolase 36)
- duo-1 (ubiquitinyl hydrolase 1)
- otub-4 (ubiquitinyl hydrolase 1)
- usp-4 (Ubiquitin carboxyl-terminal hydrolase)
- usp-46 (Ubiquitin carboxyl-terminal hydrolase 46)
- C04E6.5 (ubiquitinyl hydrolase 1)
- F07A11.4 (Ubiquitin carboxyl-terminal hydrolase;ubiquitinyl hydrolase 1)
- josd-1 (ubiquitinyl hydrolase 1)
- T24B8.7 (UBA domain-containing protein)
- usp-3 (Ubiquitin carboxyl-terminal hydrolase)
- Y67D2.2 (Ubiquitin carboxyl-terminal hydrolase)
- F59E12.6 (ubiquitinyl hydrolase 1)
- cyk-3 (Ubiquitin carboxyl-terminal hydrolase cyk-3)
- usp-5 (Ubiquitin carboxyl-terminal hydrolase)
- math-33 (Ubiquitin carboxyl-terminal hydrolase 7)
- otub-2 (ubiquitinyl hydrolase 1)
- Y55F3AM.9 (Ubiquitin carboxyl-terminal hydrolase)
- usp-50 (ubiquitinyl hydrolase 1)
- usp-39 (Ubiquitin carboxyl-terminal hydrolase 39)
- atx-3 (Ataxin-3 homolog)
- usp-14 (Ubiquitin carboxyl-terminal hydrolase 14)
- duo-3 (OTU domain-containing protein;ubiquitinyl hydrolase 1)
- tbc-17 (CRC domain-containing protein;Rab-GAP TBC domain-containing protein)
- H12I13.1 (Ubiquitin carboxyl-terminal hydrolase)
- otub-3 (OTU domain-containing protein)
- otub-1 (Ubiquitin thioesterase otubain-like)
- usp28 (USP domain-containing protein;putative ubiquitin carboxyl-terminal hydrolase K02C4.3)
- usp-48 (Ubiquitin carboxyl-terminal hydrolase usp-48)
- usp-33 (Ubiquitin carboxyl-terminal hydrolase)
- T05H10.1 (Ubiquitin carboxyl-terminal hydrolase 47)

Category: Proteolysis proteasome: ubiquitin peptidase
